microRNA set: GUAGAUU
Species: Mus musculus
Database: miEAA, miRBase Seed family mature

microRNAs (1):
mmu-miR-376a-5p
